# FOXO3

Organism: Homo sapiens
Source: Harmonizome dataset JASPAR Predicted Transcription Factor Targets
Set type: transcription factor
Association: target gene-transcription factor associations predicted using known transcription factor binding site motifs
Measurement: association by computational motif search

forkhead box O3. This gene belongs to the forkhead family of transcription factors which are characterized by a distinct forkhead domain. This gene likely functions as a trigger for apoptosis through expression of genes necessary for cell death. Translocation of this gene with the MLL gene is associated with secondary acute leukemia. Alternatively spliced transcript variants encoding the same protein have been observed. [provided by RefSeq, Jul 2008] (NCBI Entrez Gene Database, 2309)

Genes (130):
MRPL37, AMELY, OR2A14, CEP95, HCG26, LOC401242, SPON2, LINC00685, TOP1P1, GTPBP6, BRCC3, REXO1L2P, RFLNB, CAMK1G, OR5T3, ZNF709, MAMDC2, LSM2, MIR4263, P2RY12, LOC649330, SDHC, NEU1, REXO1L1P, ZFP57,
FLOT1, MED4, VNN1, SLC28A3, HCP5, DDX39B, LOC441666, SLC22A12, ST20, KAT2A, BRD2, LOC729080, EGLN2, CFAP210, KLHL7, HEBP2, SNORA14B, STEEP1, OR13C8, VARS1, HLA-E, PRRC2A, SNORD114-8, QTMAN, HGSNAT,
EXOSC8, GNL1, RBM42, TTC14, MIR3648-1, TRIM40, H1-9P, SLC22A1, FCGR1BP, UBTD1, PRPS2, TXNDC12, DBNDD2, BICRA, ARHGEF12, AHCY, GPHRB, IFIT1, MILR1, MOSPD2, LINC03040, VARS2, PARPBP, TEX26, SLC41A2,
YTHDF2, RNF39, CLEC3B, LRCH1, SERPINB10, ETFBKMT, TRAM2, HSPA13, NANOS3, CTBP2, CDC42SE2, GPR176, PHF2, SLC7A10, LOC100130872, DLAT, SNAR-E, MGAT4A, IFT57, CYMP, MIR511, CETN1, MIR1247, FBXO9, TCF19,
LLGL2, LOC339568, SLC25A26, CYP21A2, MIR942, YME1L1, DPH3, ATP6V1G2-DDX39B, TNXB, NBPF14, INSR, PLG, WASHC2A, STYX, MIR3687-1, HPF1, ISL1, IGFBPL1, TRIM26, DAAM2, RYK, EHMT2, DLEU2L, TINAGL1, ACAN,
OR8H1, ATG14, TCF15, TNF, CAMKK2

Link: http://www.ncbi.nlm.nih.gov/gene/2309
